Gene set: FOXN1 human tf ARCHS4 coexpression
Species: Homo sapiens
Database: Enrichr library ARCHS4 TFs Coexp
Set type: genes whose expression correlates most with the named gene across public RNA-seq samples
Resource: http://amp.pharm.mssm.edu/archs4

Genes (299):
PM20D1 OTOP3 CCL27 DSG3 LGALS7B GRHL1 C15orf62 KRTAP9-4 KRTAP1-1 FLG2 KRT13 SLC39A2 MAL GJB6 A2ML1 TACSTD2 SLC10A6 CD207 KPLCE PLCH2 KRTAP10-7 SDR16C5 KRTAP9-2 RHCG C6orf132
KRT16 EPN3 KRTAP7-1 GRHL3 USH1G KRT74 CTC-518B2.8 KRTAP5-2 KRT6C CLDN1 KRT1 GPRC5D GBP6 CASP14 CSTB SACK1G KRTAP9-3 KRTAP4-1 LCE6A AWAT1 KRT6A ANXA8 CAPNS2 TGM1 ENDOU
PERP KRT80 RAET1L TRIM29 POF1B GLTP IFFO2 SPRR2E KRTAP9-8 KRTAP4-8 WFDC5 OVOL1 KRTAP4-6 GJB2 SEC14L6 RIPK4 KRTAP10-10 KRTAP5-7 ARHGEF37 CIDEA KRTAP2-2 KRTDAP RAB25 ALS2CL TP63
KRT32 RDH12 KRTAP5-1 FA2H LCE2B PRSS22 TMEM184A ALOX15B LY6G6C CST6 S100A3 PLA2G2F FAM25A KRTAP11-1 MAB21L4 CDC42BPG SPINK7 LAD1 ELOVL3 FABP9 NECTIN4 SERPINB5 HLA-DQB2 SPRR1A PKP3
CARD18 PKP1 LGALS7 TGM3 SACK1H RNF39 LCE2D KRTAP26-1 KRTAP9-7 CXCL14 KRT17 S100A14 FAT2 ALDH3B2 THEM5 CYSRT1 CRCT1 KRT28 PTK6 KLK13 PGLYRP4 KRT6B KRT10 PAX9 PPP1R13L
KRT83 NCCRP1 SPINT1 COL17A1 MAP3K6 SACK1B MPZL2 PPL AQP3 EVPLL SLURP1 AWAT2 SEMA3F DMKN RARG ADGRF4 CRNN CALML5 KRT71 PRSS16 SDR9C7 KRTAP4-4 KRT27 SULT2B1 IL34
ITPKC ESRP2 KRTAP12-2 LCE1B PLA2G4F KRT85 KRTAP16-1 KRTAP4-7 SPRR1B KRTAP1-3 JAG2 KRT16P3 KRT5 HR JUP SPINK5 GJB4 SPRR4 ALOX12B KRT82 SERPINA12 IL36A SFN TINCR PNLIPRP3
SPNS2 EDN2 PLA2G4E TMPRSS11B KRTAP8-1 TMPRSS11E SCEL CRYBG2 DUOX1 TMPRSS13 KRT31 CDSN GPR87 LCE2A DUOXA1 LORICRIN KRT77 RAPGEFL1 SDC1 SERPINB12 SBSN TENT5B KLK10 DNASE1L2 KRTAP5-10
EMP1 PGLYRP3 RHOV CTNNBIP1 CERS3 LCE2C SPRR2A EVPL KLF5 BARX2 GJB5 KRT2 CALML3 PRR9 PLEKHN1 GJB3 TCHHL1 TMPRSS11D KRT34 KRT14 ZNF750 KRTAP4-3 IVL HS3ST6 SH3RF2
SPRR2D FGFR3 IL20RB TGM5 CNOT12 CNFN LIPK KCNK7 KRTAP4-12 DSC3 ZBTB7C LIPM CLCA2 PTX4 KRT4 ZNF185 ASPRV1 SERPINB13 RHOD KRTAP3-1 CYP4F22 CDHR1 KRTAP3-2 KRTAP1-5 IL36RN
NECTIN1 BNIPL ECM1 LYPD2 DSP KRT78 TCHH EPS8L1 KRTAP19-1 ANXA8L1 KRTAP5-8 DSG1 KRT35 ALOXE3 KRT33B EPS8L2 KPRP KRTAP3-3 CWH43 VSIG10L DSC1 EPHX3 MUC21 CLTB KRTAP4-9
KRT25 KRTAP2-1 LCE1C PADI1 CSTA IRF6 TMEM79 PSORS1C2 RAG1 SACK1C C1orf116 KRTAP9-9 KRT33A KRT79 PSAPL1 LY6D RPTN DGAT2L6 TNS4 ABCA12 FGFBP1 VSIG8 KLK11 KREMEN1
